Organism: Homo sapiens
Source: GenCC gene-disease validity submissions

Genes (3):
- CRTAP (cartilage associated protein): supportive (autosomal dominant, Orphanet) PMID:30462379
- P4HB (prolyl 4-hydroxylase subunit beta): supportive (autosomal dominant, Orphanet) PMID:25683117
- SEC24D (SEC24 homolog D, COPII component): supportive (autosomal dominant, Orphanet) PMID:25683121

Disease: Cole-Carpenter syndrome
Identifier: MONDO:0016085
